# prps1

Organism: Homo sapiens
Source: Harmonizome dataset GeneRIF Biological Term Annotations
Set type: biological term
Association: gene-biological term associations from literature-supported statements describing functions of genes
Measurement: association by literature curation

phosphoribosyl pyrophosphate synthetase 1. This gene encodes an enzyme that catalyzes the phosphoribosylation of ribose 5-phosphate to 5-phosphoribosyl-1-pyrophosphate, which is necessary for purine metabolism and nucleotide biosynthesis. Defects in this gene are a cause of phosphoribosylpyrophosphate synthetase superactivity, Charcot-Marie-Tooth disease X-linked recessive type 5 and Arts Syndrome. Two transcript variants encoding different isoforms have been found for this gene. [provided by RefSeq, Feb 2011] (NCBI Entrez Gene Database, 5631)

Genes (2):
- HPRT1 (hypoxanthine phosphoribosyltransferase 1)
- PRPS1 (phosphoribosyl pyrophosphate synthetase 1)
